Set3 complex
Saccharomyces cerevisiae S288C, Gene Ontology annotations

A histone deacetylase complex that is involved in transcriptional regulation. In S. cerevisiae, this complex consists of Set3p, Snt1p, Hos4p, Sif2p, Cpr1p, Hos2p, and Hst1p.

Identifier: GO:0034967
Synonyms: HDAC3 complex; SET3C
Parent terms: is a histone deacetylase complex; part of nuclear chromosome; part of chromatin
Aspect: cellular component
Evidence codes: IBA biological aspect of ancestor; IDA direct assay; IEA electronic annotation; IPI physical interaction

Genes annotated directly (8):
- HST1 (histone deacetylase HST1): part of, IDA PMID:11711434; IPI PMID:11711434
- CPR1 (peptidylprolyl isomerase CPR1): part of, IDA PMID:11711434; IPI PMID:11711434; IPI with RPD3, SIN3 PMID:15643056
- HOS4 (Hos4p): part of, IDA PMID:11711434; IPI PMID:11711434
- SNT1 (Snt1p): part of, IDA PMID:11711434; IPI PMID:11711434; IBA
- SIF2 (Sif2p): part of, IDA PMID:11711434; IPI PMID:11711434; IBA; IEA
- HOS2 (histone deacetylase HOS2): part of, IDA PMID:11711434; IPI PMID:11711434; IEA
- SET4 (Set4p): part of, IBA
- SET3 (histone-binding protein SET3): part of, IDA PMID:11711434; IPI PMID:11711434; IBA
